# PMC8519939-41525 2021 248 MOESM5 ESM.xlsx-PRC2 EZH2 UP V1 DN-Ensemble Gene ID

Organism: Homo sapiens
Source: Enrichr library Rummagene signatures
Set type: gene sets mined from supplementary tables of open-access papers
Resource: https://rummagene.com/

Labelled up (189):
MSH5, DEPDC1, KCNS1, MST1R, DDB2, NFIB, CASC3, GJC2, PLN, NPR3, LGALS7B, HOXD11, HELLS, VPS37B, NR6A1, HJURP, DEPDC5, HP1BP3, OXNAD1, KIF15, METTL16, LMNB1, RFC4, HOXA10, ATG16L1,
ADAMTS5, DNA2, LBR, BCCIP, LRP12, MYBL2, NCAPH, CRYBG2, LRRC32, XRCC3, SULF1, INHBB, SCN3A, LGALS7, CDH17, CHM, CYB5B, LRRC20, LMOD1, SOAT2, IFIT1B, LEMD3, UTF1, KCND1, TTK,
SLC2A6, MYT1L, NMBR, APLP1, RAD54L, CD320, OCEL1, TRPM4, KNTC1, BUB1, KIF4A, CNGB3, KLHL11, CACNA2D2, TBC1D2, PRSS3, IQCC, DLGAP5, DEF6, SLC16A10, PCK2, POLR3G, PRSS2, MIS18BP1, DSCC1,
KIF4B, CDT1, HAS2, GNA15, KCTD2, MTCL2, PUS7, CXCL12, CYP3A5, MCM2, DNMT3L, GLRA2, CYP3A43, KRT81, HBD, NUP43, NGF, MEFV, LINS1, TOX, ETS1, CEBPE, NFE2, CENPU, HMMR,
RNF19A, PNOC, BARX1, CDC25A, HCFC1R1, AFF3, RDH5, GALR3, PRSS3P2, MED18, THBS2, MCM10, FOXN3, ZNF446, NLGN1, IL17RB, PSPH, AGTR1, GRM4, ACTC1, OXTR, RPS6KA6, DCSTAMP, MXD3, GNB1L,
INO80D, DOC2B, TNFSF11, NUP37, PAN2, PITX1, HAUS5, PRIM1, ZNF219, EXOSC8, PRSS1, PEAK1, LPGAT1, PTPRD, OIP5, FOSL2, SYT11, DDHD2, PLCD1, AURKB, TPD52L1, FKBP6, GUCY1A2, FKBP5, OLFML2B,
SYN1, SKP2, CAMK4, LRRC61, SLC8A1, ATP4B, DPY19L4, ZNF574, HBB, SYP, CPEB1, CGA, MPIG6B, WDR76, PCYT1B, CDC45, HMOX1, LIN7A, PILRB, ECT2, ELL2, ELP6, NPAS1, TACC3, GAS1,
CORO1A, THOP1, GTPBP4, CENPF, IFIT1, MS4A12, MRPS18B, PSRC1, FUT7, EPHX2, COQ8B, EZH2, TFAM, SLC7A2

Study: PMC8519939
